Malignant tumor of pancreas_saliva_GSE14245
Homo sapiens, Harmonizome dataset GEO Signatures of Differentially Expressed Genes for Diseases

Study: GSE14245
Link: http://www.ncbi.nlm.nih.gov/geo/query/acc.cgi?acc=GSE14245
Set type: disease perturbation
Association: gene-disease associations by differential expression of gene following disease perturbation
Measurement: gene expression by microarray

Increased expression (300):
KRT76, UGT2B4, OPHN1, PPT1, BIN2, COMMD9, EGFL8, DENND6A, SLC17A2, GRB7, SHISA7, BORCS5, LOC100131662, DEFB125, TCEAL8, DENND1C, SEC14L5, POLR1A, LOC729173, LOC284933, IRX5, DMKN, SNORD89, WDR70, DIO2-AS1,
MYL6B, CHST10, MAP3K20-AS1, XRCC2, B3GALT4, PHACTR4, ZBTB42, USH2A, TAFA1, AWAT1, LRRFIP1, KLHDC10, TMC4, MRPL45, KATNIP, LOC100506071, TP53I3, OXNAD1, PUS1, XPO6, LOC390937, TRGV7, WFDC10A, LILRA4, SH2D5,
ZNF18, RTCA, FAM222A-AS1, ZNF823, STARD13, MIR21, EPB41L1, TMEM266, TMEM203, SYNPR-AS1, SCAPER, NSMCE3, LGI4, CLSPN, LOC727944, PNLDC1, CDKN3, MRPL41, ZNF710, ADA2, LOC100505592, GYS1, PRAM1, ZNF395, PAPPA,
RNASE2, CLCN1, SSBP2, ANTXR2, CCZ1, AASS, BCAS2, PLEKHG5, TNFRSF14, REN, TEAD2, RNF10, TGFBI, DMXL2, C3AR1, CALM1, NISCH, CDC14B, GPR161, ZNF239, ZNF160, ZBTB43, SLC46A3, LRRK1, WFDC10B,
CCDC27, GSTM2, UTF1, TRIT1, EFCAB6, HAP1, IGBP1, AARS1, F9, RXFP1, NNAT, LOC284930, FOXN4, LINC00589, RALGPS1, NIT2, HINT1, SLC2A5, GTF3C2, LOC100129449, TCF19, PLG, DNM2, ARVCF, ZNF436,
ADAM22, MC1R, CDC42SE1, COL6A3, RBFOX3, RIMS2, IFNB1, TCTN3, HAPLN3, EIF6, IGSF10, JAGN1, FER1L5, IGF2BP2-AS1, OR51B2, CABLES1, IGHG1, CNOT2, SEC22C, CTSH, LOC285000, FXYD5, TNFRSF25, FAM194C, CCDC57,
GPR42, RABGAP1, NUDCD3, CSN1S2AP, PGBD4, TBCD, GDF6, MARCHF7, ISM2, SERPINB11, CYREN, MRPS18A, SLC25A34, SLC18B1, TUBB4B, MTCH1, DDX19B, TDRD5, MC5R, TM9SF3, EIF4EBP1, ALPG, FBXL3, STAM, LINC01560,
METTL21A, RNF133, ERCC4, SOWAHC, AMBP, CDC73, PRKAR1A, SLC35F4, LOXL1, C1orf210, LOC100507291, UPF2, AKR1A1, OR7E2P, DNAJC15, WDR41, SERPINA1, OLFML2A, CTSB, RAB37, GUCY1B1, FARP2, HAPLN4, LOC100506235, LINC00421,
AGT, MED29, MAP1LC3C, NT5E, CGA, YIF1B, ADGRA2, PDX1, FAR2, GALNT5, ACTBP9, CRNKL1, REC8, PIK3CB, KLF8, PGBDF, SMG7, ATAD3B, SS18L2, RAD54L, MALAT1, FLCN, RBMY1A1, NMBR, B3GAT3,
MSL1, ANKRD37, IL2, KCNMB1, ZNF284, HHCM, N4BP2L2, CYP11B1, S100P, LOC100129034, TMEM9, DNASE1L1, SNRNP48, KLF9, DESI2, PLCD1, ACSS2, TRERF1, SMARCB1, DDX24, TBC1D22A, IL20RA, TMEM161B, XRCC4, CELA3B,
MYOM3, ZNF711, OR2B2, ULK4, MRPS12, IL1RAPL1, ZNF876P, TTC29, SPRR1A, FNDC3B, CAPN3, PEX2, KCNJ15, COG2, SPOCK2, ASMT, PLK2, ZNF667, TLE3, UBE2L6, JAKMIP3, DHX32, FGD2, EXTL3, ZWILCH,
GRAPL, PIN1, SEC11C, RBM24, EBPL, PTCSC1, SAMD9L, MPZ, LRTOMT, CRADD, TCF3, SNX20, GUSBP3, FYRD1, TUBGCP4, LGALS14, CBLC, CD74, HEY2, ZNF688, PDE4DIP, ZNF852, TFRC, AK2, PLAAT5

Decreased expression (300):
SLC25A19, PLA2G2E, LOC149373, CFC1, SNX15, KIR3DS1, F13A1, PDCD2L, PRRX1, POP5, VNN1, LOC100129603, SNAI1P1, GTF3C6, DNMT3L, GP1BA, GPN1, LOC340184, FOXO4, ADIG, C9orf163, A2M, SRFBP1, WDR38, BIRC3,
ALG13, DDAH2, MX2, RUNX1T1, ARHGEF12, LAMA3, CYB5R5, NPC2, RUFY3, NUBP1, NVL, AKAP10, NDUFAF1, CD177, ADGRG3, IRAG1-AS1, COMMD3, STK4, MBP, PRO1483, CBX5, ANKRD13C, PLEKHG6, MRPS5, ROCK1,
SOX5, CTRB1, PDS5B, NACC1, TBL1XR1, GNL3L, DDX25, GPRC5D, ACF, FBXL19-AS1, RHEX, SLC36A4, CNOT4, MS4A7, WIPF3, APOE, SPESP1, TMF1, SPRR2G, GTF2F2, LOC550113, POPDC3, RNF145, DHRS9, HHIPL1,
SLC25A30, DHX16, SLC1A6, CIMIP5, TTC17, ERICH1, DDX11, SNX5, VN1R1, RNF168, ATG9A, IL31RA, VTI1A, PDRG1, FBXL20, BCAN, CHTOP, RABEP2, USHBP1, ERVV-1, LOC100130872, DUSP3, LOC286370, CDH10, EPHA5,
IRF2BP2, SLC8A2, CEP112, BMS1P1, RFLNB, METTL17, GALNTL6, UBAP1L, STK35, LUZP2, CPM, REEP1, ROBO3, CDKL3, TBL1Y, LINC00520, TKFC, NELL1, KIF21B, FANCC, CABLES2, SGSM1, SLC25A37, TMEM72, PI16,
TARS2, UBOX5, HIBADH, CRTAP, EYA4, CDC42BPA, GABRA5, LOC100130428, TMEM80, UBR3, RNASET2, ZNF229, SDK2, IGHE, PPP1R12A, CCDC6, VIPR1, SGCB, NECTIN3, FOXRED2, NUDT14, TFDP2, SLC17A8, MIR9-1HG, WDR35,
PADI4, TMTC1, SH3BP5, CCNY, PRR3, RB1-DT, RORA, EPS8L1, CEP89, CDH2, TMEM174, SPPL3, NASP, SRC, FSD1L, RAPGEF6, HES1, RAB8B, IPO4, MIR23AHG, SLC10A5, ARHGAP9, RABL6, ZNF326, GKAP1,
PPP1R12B, DIAPH3, IL23A, FAM162A, SFTA2, TMED10, SNTB2, HCG22, TDRD3, ITCH, IGFBP7, LOC374443, GNAS, MYOF, PAIP1, PIGM, SMAD2, DCAF10, PLEKHM1, LRRC8A, ELL3, DNAJA4, COXFA4L2, ZBTB37, SOCS3,
ARL3, PRB1, GINS3, PSEN1, ERBIN, NRDC, DUOX1, HFE, SIRPG, GLIPR1, SOX17, RESF1, SMAD4, KCNE2, LMBRD1, PSME3, BID, CD24, IFITM10, XIST, TTN, ITPRIPL1, SPCS2, BCAP29, MFAP5,
TPST1, PDE5A, TECTA, LRRC39, CARINH, GPR180, TUBGCP3, NPY2R, SCD, RGCC, UBE3A, POLR1HASP, ADAM9, SRRT, COPB2, NDUFB11, GLUL, UGT8, SLC7A1, TNN, ZDHHC13, CNOT6L, TOR4A, SLC38A10, CHL1-AS2,
CAPNS2, DNAJA3, RHOJ, ADCY10P1, ATF3, CEP250, C21orf58, PARP6, COQ8B, PYROXD1, TGIF2, TNS2, ELP6, TTC3, ITGB3, ELF3, CNNM2, PRR4, MOSMO, SLC4A4, NEURL4, VASH1, KCNRG, DMXL1, FAM149B1,
PHKA2, BBX, EID3, PRDM13, KIF1A, TAT, SNRPN, MCTP1, MESD, USP25, RFX3, PPIA, ZNF514, MRPL10, ADAD1, PDE1C, WIZ, CCDC174, MAST2, CNOT9, KNCN, TANC2, GPBP1, FKBP15, ABRA
